cortisol secretion
Sus scrofa, Gene Ontology annotations

The regulated release of cortisol, a steroid hormone that in humans is the major circulating hormone of the cortex, or outer layer, of the adrenal gland.

Identifier: GO:0043400
Synonyms: hydrocortisone secretion
Parent terms: is a organic hydroxy compound transport; is a glucocorticoid secretion
Aspect: biological process
Evidence codes: IMP mutant phenotype

Genes annotated directly (1):
- POMC (proopiomelanocortin): involved in, IMP PMID:15201064
